Left Ventricular Dilatation
Homo sapiens, Harmonizome dataset DisGeNET Gene-Disease Associations

Link: https://www.disgenet.org/browser/0/1/0/C0344911
Set type: disease
Association: gene-disease associations curated from genetic association studies
Measurement: genetic association by data aggregation from genome-wide association and other genetic association studies

Genes (17):
NCAM1, ACE, VPS51, TLR2, ATG5, INSL6, AGT, CSF3, HGF, TMSB4X, CYP11B2, MST1, SLC5A1, SDC4, ANGPT2, ALPL, HLA-DRB1
